Organism: Caenorhabditis elegans
Source: Gene Ontology annotations
Aspect: molecular function
Evidence codes: IBA biological aspect of ancestor

Genes annotated directly: enables, IBA (10):
abts-2, abts-3, sulp-1, sulp-2, sulp-3, sulp-4, sulp-5, sulp-6, sulp-7, sulp-8

Further genes annotated to more specific terms (4):
zipt-15, abts-1, zipt-16, best-1

GO term: bicarbonate transmembrane transporter activity
Enables the transfer of bicarbonate from one side of a membrane to the other. Bicarbonate is the hydrogencarbonate ion, HCO3-.
Identifier: GO:0015106
Synonyms: hydrogencarbonate transmembrane transporter activity
Parent terms: is a transmembrane transporter activity
Child terms with annotated genes: monoatomic cation:bicarbonate symporter activity (3); bicarbonate channel activity (1)
